# flavin reductase (NADH) activity

Organism: Candida dubliniensis CD36
Source: Gene Ontology annotations
Aspect: molecular function
Evidence codes: IEA electronic annotation

Catalysis of the reaction: a reduced flavin + NAD+ = an oxidized flavin + 2 H+ + NADH.

Genes annotated directly (1):
- CD36_15100 (uncharacterized protein): enables, IEA

Identifier: GO:0036382
Parent terms: is a oxidoreductase activity, acting on the CH-NH group of donors, NAD or NADP as acceptor
